microRNA set: GO0010039 response to iron ion
Species: Homo sapiens
Database: miEAA, miRWalk GO mature

microRNAs (92):
hsa-let-7a-5p, hsa-let-7b, hsa-let-7b-5p, hsa-let-7d-5p, hsa-let-7f-5p, hsa-miR-1-3p, hsa-miR-100-5p, hsa-miR-103a-3p, hsa-miR-106b-5p, hsa-miR-122-5p, hsa-miR-124-3p, hsa-miR-125b-5p, hsa-miR-1270, hsa-miR-136-5p, hsa-miR-143-3p, hsa-miR-148a-3p, hsa-miR-148b-3p, hsa-miR-153-3p, hsa-miR-155-5p, hsa-miR-15a-5p, hsa-miR-15b-5p, hsa-miR-16-1-3p, hsa-miR-16-5p, hsa-miR-17-5p, hsa-miR-181a-5p,
hsa-miR-181b-5p, hsa-miR-181c-5p, hsa-miR-181d-5p, hsa-miR-182-5p, hsa-miR-183-5p, hsa-miR-192-5p, hsa-miR-193b-3p, hsa-miR-195-5p, hsa-miR-196a-5p, hsa-miR-196b-5p, hsa-miR-19a-3p, hsa-miR-19b-1-5p, hsa-miR-200b-3p, hsa-miR-200c-3p, hsa-miR-204-5p, hsa-miR-20a-5p, hsa-miR-21-5p, hsa-miR-215-5p, hsa-miR-218-5p, hsa-miR-24-2-5p, hsa-miR-24-3p, hsa-miR-26b-5p, hsa-miR-296-5p, hsa-miR-299-3p, hsa-miR-29a-3p,
hsa-miR-29b-3p, hsa-miR-29c-3p, hsa-miR-301a-3p, hsa-miR-302a-3p, hsa-miR-302c-3p, hsa-miR-30a-5p, hsa-miR-30c-5p, hsa-miR-331-3p, hsa-miR-335-5p, hsa-miR-338-3p, hsa-miR-34a-5p, hsa-miR-34b-3p, hsa-miR-34b-5p, hsa-miR-34c-5p, hsa-miR-361-5p, hsa-miR-365a-3p, hsa-miR-374b-5p, hsa-miR-375-3p, hsa-miR-423-3p, hsa-miR-424-5p, hsa-miR-425-5p, hsa-miR-429, hsa-miR-449a, hsa-miR-451a, hsa-miR-484,
hsa-miR-503-5p, hsa-miR-506-3p, hsa-miR-520b-3p, hsa-miR-522-3p, hsa-miR-559, hsa-miR-589-5p, hsa-miR-620, hsa-miR-624-3p, hsa-miR-630, hsa-miR-7-5p, hsa-miR-9-5p, hsa-miR-92a-3p, hsa-miR-93-5p, hsa-miR-935, hsa-miR-937-3p, hsa-miR-96-5p, hsa-miR-98-5p
